Organism: Homo sapiens
Source: miEAA, miRTarBase mature

microRNAs (24):
- hsa-miR-7856-5p
- hsa-miR-6742-3p
- hsa-miR-124-3p
- hsa-miR-6778-3p
- hsa-miR-4757-5p
- hsa-miR-1343-3p
- hsa-miR-506-3p
- hsa-miR-5089-5p
- hsa-miR-150-5p
- hsa-miR-939-3p
- hsa-miR-4793-5p
- hsa-miR-6783-3p
- hsa-miR-186-3p
- hsa-miR-29a-5p
- hsa-miR-4668-3p
- hsa-miR-619-5p
- hsa-miR-6744-3p
- hsa-miR-4477b
- hsa-miR-4753-5p
- hsa-miR-338-3p
- hsa-miR-6852-5p
- hsa-miR-6506-5p
- hsa-miR-6878-3p
- hsa-miR-6870-3p

microRNA set: ZNF626
